GO term: T cell differentiation in thymus
Species: Macaca mulatta
Database: Gene Ontology annotations
Description: The process in which a precursor cell type acquires the specialized features of a T cell via a differentiation pathway dependent upon transit through the thymus.
Identifier: GO:0033077
Synonyms: thymic T cell differentiation; thymocyte cell differentiation; thymocyte differentiation
Parent terms: is a T cell differentiation
Child terms with annotated genes: thymic T cell selection (9)
Aspect: biological process
Evidence codes: IEA electronic annotation; ISS sequence or structural similarity

Genes annotated directly (2):
- FADD (Fas associated via death domain): involved in, IEA; ISS
- RIPK3 (receptor interacting serine/threonine kinase 3): involved in, ISS

Genes annotated directly: involved in, IEA (8):
- ADAM17 (ADAM metallopeptidase domain 17)
- GLI3 (GLI family zinc finger 3)
- MR1 (major histocompatibility complex, class I-related)
- RABL3 (RAB, member of RAS oncogene family like 3)
- RAG1 (recombination activating 1)
- SHH (sonic hedgehog signaling molecule)
- ZFP36L1 (ZFP36 ring finger protein like 1)
- ZFP36L2 (ZFP36 ring finger protein like 2)

Further genes annotated to more specific terms (7):
JAG2 ZAP70 AIRE CD3G CD3E CD3D CCR7
